# Follicular lymphoma ORPHA:545

Organism: Homo sapiens
Source: Enrichr library Orphanet Augmented 2021
Set type: genes associated with a disease
Resource: http://www.orphadata.org/

Genes (104):
EVI2A, LSP1, NCF4, LY86, GIMAP6, FCGR2C, PIK3R5, NCF1, CD48, CD86, HCK, CD74, FCGR2B, LAPTM5, HCLS1, NCF1B, CSF2RB, CD84, CCL4, NCF1C, AIF1, IRF8, CYTIP, TLR8, C1orf162,
CYTH4, GIMAP4, IRAG2, GIMAP1, FGL2, IL16, ARHGAP30, WDFY4, CCR5, HAVCR2, JAML, SLAMF1, MNDA, TIPE2, SPI1, GIMAP8, PARVG, ITGAX, IL10RA, PTPRC, BIN2, CD53, LCP2, SASH3, LAIR1,
HLA-DRB1, MYO1F, ITGAL, IGH, CD300A, FGR, SNX20, SIGLEC9, CYBB, GIMAP5, CCR2, CIITA, LILRB2, TASL, TAGAP, FGD2, LILRB1, IKZF1, TNFSF8, CSF1R, DOCK8, ARHGAP9, APBB1IP, TYROBP, PLEK,
MPEG1, DPEP2, MS4A6A, BCL6, CCR1, GPR183, MS4A14, FCER1G, CTSS, WAS, SLA, RNASE6, GIMAP7, FCGR3A, TMEM273, SELL, BCL2, NCKAP1L, TLR1, MS4A7, VNN2, EVI2B, ITGB2, AOAH, RASAL3,
ARHGAP25, GPR65, ITGAM, ALOX5AP
